Spi1
Mus musculus, miEAA, TransmiR Transcription factors precursor

microRNAs (840):
mmu-let-7a-1, mmu-let-7a-2, mmu-let-7c-1, mmu-let-7d, mmu-let-7e, mmu-let-7f-1, mmu-let-7f-2, mmu-let-7g, mmu-let-7i, mmu-let-7j, mmu-mir-100, mmu-mir-101a, mmu-mir-101b, mmu-mir-101c, mmu-mir-103-1, mmu-mir-103-2, mmu-mir-106a, mmu-mir-106b, mmu-mir-107, mmu-mir-10b, mmu-mir-1190, mmu-mir-1191a, mmu-mir-1192, mmu-mir-1198, mmu-mir-12178,
mmu-mir-12180, mmu-mir-12181, mmu-mir-12183, mmu-mir-12184, mmu-mir-12185, mmu-mir-12186, mmu-mir-12187, mmu-mir-12188, mmu-mir-12190, mmu-mir-12191, mmu-mir-12192, mmu-mir-12193, mmu-mir-12194, mmu-mir-12196, mmu-mir-12197, mmu-mir-12198, mmu-mir-12200, mmu-mir-12201, mmu-mir-12202, mmu-mir-12205, mmu-mir-124-1, mmu-mir-124-3, mmu-mir-1249, mmu-mir-125a, mmu-mir-125b-1,
mmu-mir-125b-2, mmu-mir-126a, mmu-mir-1271, mmu-mir-128-1, mmu-mir-128-2, mmu-mir-129-2, mmu-mir-1291, mmu-mir-129b, mmu-mir-1306, mmu-mir-130c, mmu-mir-132, mmu-mir-133b, mmu-mir-135b, mmu-mir-139, mmu-mir-140, mmu-mir-141, mmu-mir-142a, mmu-mir-142b, mmu-mir-143, mmu-mir-145a, mmu-mir-146a, mmu-mir-146b, mmu-mir-148a, mmu-mir-148b, mmu-mir-149,
mmu-mir-150, mmu-mir-151, mmu-mir-152, mmu-mir-153, mmu-mir-155, mmu-mir-15a, mmu-mir-15b, mmu-mir-16-1, mmu-mir-16-2, mmu-mir-1668, mmu-mir-182, mmu-mir-183, mmu-mir-1839, mmu-mir-1843a, mmu-mir-1843b, mmu-mir-185, mmu-mir-186, mmu-mir-188, mmu-mir-1892, mmu-mir-1893, mmu-mir-1894, mmu-mir-1896, mmu-mir-1897, mmu-mir-1898, mmu-mir-18b,
mmu-mir-1900, mmu-mir-1901, mmu-mir-1902, mmu-mir-1903, mmu-mir-1904, mmu-mir-1906-1, mmu-mir-1907, mmu-mir-191, mmu-mir-192, mmu-mir-1927, mmu-mir-1928, mmu-mir-1929, mmu-mir-1930, mmu-mir-1931, mmu-mir-1932, mmu-mir-1933, mmu-mir-1934, mmu-mir-1936, mmu-mir-1938, mmu-mir-193a, mmu-mir-193b, mmu-mir-194-2, mmu-mir-1942, mmu-mir-1945, mmu-mir-1946a,
mmu-mir-1946b, mmu-mir-1947, mmu-mir-1948, mmu-mir-1950, mmu-mir-1951, mmu-mir-1953, mmu-mir-1954, mmu-mir-1955, mmu-mir-1956, mmu-mir-1958, mmu-mir-195a, mmu-mir-1960, mmu-mir-1962, mmu-mir-1963, mmu-mir-1964, mmu-mir-1966, mmu-mir-1967, mmu-mir-1968, mmu-mir-196a-2, mmu-mir-1970b, mmu-mir-1970c, mmu-mir-1981, mmu-mir-1982, mmu-mir-1983, mmu-mir-199a-1,
mmu-mir-199a-2, mmu-mir-199b, mmu-mir-19b-2, mmu-mir-1a-1, mmu-mir-1b, mmu-mir-200a, mmu-mir-200b, mmu-mir-200c, mmu-mir-202, mmu-mir-204, mmu-mir-205, mmu-mir-206, mmu-mir-207, mmu-mir-20b, mmu-mir-210, mmu-mir-212, mmu-mir-2136, mmu-mir-2137, mmu-mir-214, mmu-mir-218-1, mmu-mir-219a-1, mmu-mir-219c, mmu-mir-21a, mmu-mir-21c, mmu-mir-22,
mmu-mir-223, mmu-mir-23a, mmu-mir-23b, mmu-mir-24-1, mmu-mir-24-2, mmu-mir-25, mmu-mir-26a-1, mmu-mir-26a-2, mmu-mir-26b, mmu-mir-27a, mmu-mir-27b, mmu-mir-2861, mmu-mir-28a, mmu-mir-28b, mmu-mir-290b, mmu-mir-292b, mmu-mir-297a-2, mmu-mir-297a-3, mmu-mir-297a-4, mmu-mir-297b, mmu-mir-297c, mmu-mir-29a, mmu-mir-29b-1, mmu-mir-29b-2, mmu-mir-29c,
mmu-mir-301a, mmu-mir-3057, mmu-mir-3058, mmu-mir-3060, mmu-mir-3061, mmu-mir-3062, mmu-mir-3063, mmu-mir-3064, mmu-mir-3065, mmu-mir-3066, mmu-mir-3067, mmu-mir-3068, mmu-mir-3069, mmu-mir-3074-2, mmu-mir-3075, mmu-mir-3076, mmu-mir-3077, mmu-mir-3078, mmu-mir-3079, mmu-mir-3081, mmu-mir-3082, mmu-mir-3083b, mmu-mir-3084-1, mmu-mir-3084-2, mmu-mir-3085,
mmu-mir-3086, mmu-mir-3087, mmu-mir-3088, mmu-mir-3089, mmu-mir-3091, mmu-mir-3092, mmu-mir-3093, mmu-mir-3094, mmu-mir-3095, mmu-mir-3097, mmu-mir-3098, mmu-mir-30c-1, mmu-mir-30d, mmu-mir-30e, mmu-mir-30f, mmu-mir-3100, mmu-mir-3101, mmu-mir-3102, mmu-mir-3103, mmu-mir-3104, mmu-mir-3108, mmu-mir-3109, mmu-mir-3110, mmu-mir-3112, mmu-mir-3113,
mmu-mir-3154, mmu-mir-32, mmu-mir-320, mmu-mir-322, mmu-mir-324, mmu-mir-326, mmu-mir-328, mmu-mir-33, mmu-mir-330, mmu-mir-331, mmu-mir-335, mmu-mir-338, mmu-mir-339, mmu-mir-340, mmu-mir-342, mmu-mir-343, mmu-mir-344-1, mmu-mir-344b, mmu-mir-344c, mmu-mir-344d-3, mmu-mir-344e, mmu-mir-344h-1, mmu-mir-344h-2, mmu-mir-345, mmu-mir-346,
mmu-mir-3470a, mmu-mir-3471-2, mmu-mir-3473b, mmu-mir-3473c, mmu-mir-3473d, mmu-mir-3473e, mmu-mir-3473f, mmu-mir-3473g, mmu-mir-3474, mmu-mir-34a, mmu-mir-34b, mmu-mir-34c, mmu-mir-350, mmu-mir-351, mmu-mir-3535, mmu-mir-3547, mmu-mir-3569, mmu-mir-3572, mmu-mir-361, mmu-mir-3618, mmu-mir-362, mmu-mir-3620, mmu-mir-363, mmu-mir-365-2, mmu-mir-374b,
mmu-mir-374c, mmu-mir-378a, mmu-mir-378c, mmu-mir-383, mmu-mir-3960, mmu-mir-3965, mmu-mir-3968, mmu-mir-3971, mmu-mir-421, mmu-mir-423, mmu-mir-425, mmu-mir-429, mmu-mir-449a, mmu-mir-449b, mmu-mir-449c, mmu-mir-450a-1, mmu-mir-450a-2, mmu-mir-450b, mmu-mir-451b, mmu-mir-466a, mmu-mir-466b-1, mmu-mir-466b-2, mmu-mir-466b-3, mmu-mir-466b-4, mmu-mir-466b-5,
mmu-mir-466b-6, mmu-mir-466b-7, mmu-mir-466b-8, mmu-mir-466c-1, mmu-mir-466c-2, mmu-mir-466c-3, mmu-mir-466d, mmu-mir-466e, mmu-mir-466f-1, mmu-mir-466f-2, mmu-mir-466f-3, mmu-mir-466g, mmu-mir-466h, mmu-mir-466j, mmu-mir-466l, mmu-mir-466m, mmu-mir-466n, mmu-mir-466o, mmu-mir-466p, mmu-mir-466q, mmu-mir-467a-1, mmu-mir-467a-10, mmu-mir-467a-2, mmu-mir-467a-3, mmu-mir-467a-4,
mmu-mir-467a-5, mmu-mir-467a-6, mmu-mir-467a-7, mmu-mir-467a-8, mmu-mir-467a-9, mmu-mir-467b, mmu-mir-467c, mmu-mir-467d, mmu-mir-467e, mmu-mir-468, mmu-mir-483, mmu-mir-484, mmu-mir-486a, mmu-mir-486b, mmu-mir-491, mmu-mir-496b, mmu-mir-497a, mmu-mir-497b, mmu-mir-499, mmu-mir-500, mmu-mir-501, mmu-mir-503, mmu-mir-504, mmu-mir-5046, mmu-mir-505,
mmu-mir-5098, mmu-mir-5100, mmu-mir-5101, mmu-mir-5103, mmu-mir-5104, mmu-mir-5104b, mmu-mir-5107, mmu-mir-511, mmu-mir-5112, mmu-mir-5113, mmu-mir-5114, mmu-mir-5116, mmu-mir-5119, mmu-mir-5121, mmu-mir-5122, mmu-mir-5123, mmu-mir-5124a, mmu-mir-5125, mmu-mir-5129, mmu-mir-5130, mmu-mir-5131, mmu-mir-5132, mmu-mir-5133, mmu-mir-5134, mmu-mir-5135,
mmu-mir-5136, mmu-mir-532, mmu-mir-542, mmu-mir-546, mmu-mir-5615-1, mmu-mir-5616, mmu-mir-5617, mmu-mir-5618, mmu-mir-5619, mmu-mir-5620, mmu-mir-5621, mmu-mir-5622, mmu-mir-5623, mmu-mir-5624, mmu-mir-5625, mmu-mir-5627, mmu-mir-582, mmu-mir-592, mmu-mir-599, mmu-mir-6236, mmu-mir-6241, mmu-mir-6335, mmu-mir-6339, mmu-mir-6340, mmu-mir-6345,
mmu-mir-6346, mmu-mir-6347, mmu-mir-6349, mmu-mir-6353, mmu-mir-6359, mmu-mir-6360, mmu-mir-6361, mmu-mir-6366, mmu-mir-6367, mmu-mir-6368, mmu-mir-6371, mmu-mir-6374, mmu-mir-6376, mmu-mir-6381, mmu-mir-6386, mmu-mir-6387, mmu-mir-6388, mmu-mir-6391, mmu-mir-6392, mmu-mir-6394, mmu-mir-6397, mmu-mir-6398, mmu-mir-6399, mmu-mir-6400, mmu-mir-6401,
mmu-mir-6402, mmu-mir-6403, mmu-mir-6404, mmu-mir-6407, mmu-mir-6409, mmu-mir-6413, mmu-mir-6414, mmu-mir-6416, mmu-mir-6417, mmu-mir-6418, mmu-mir-6481, mmu-mir-6516, mmu-mir-652, mmu-mir-6538, mmu-mir-6539, mmu-mir-6541, mmu-mir-6546, mmu-mir-664, mmu-mir-669a-1, mmu-mir-669a-10, mmu-mir-669a-11, mmu-mir-669a-12, mmu-mir-669a-2, mmu-mir-669a-3, mmu-mir-669a-4,
mmu-mir-669a-5, mmu-mir-669a-6, mmu-mir-669a-7, mmu-mir-669a-8, mmu-mir-669a-9, mmu-mir-669b, mmu-mir-669c, mmu-mir-669d, mmu-mir-669d-2, mmu-mir-669e, mmu-mir-669f, mmu-mir-669g, mmu-mir-669h, mmu-mir-669i, mmu-mir-669j, mmu-mir-669k, mmu-mir-669l, mmu-mir-669m-1, mmu-mir-669m-2, mmu-mir-669o, mmu-mir-669p-1, mmu-mir-669p-2, mmu-mir-670, mmu-mir-671, mmu-mir-673,
mmu-mir-674, mmu-mir-676, mmu-mir-6769b, mmu-mir-677, mmu-mir-678, mmu-mir-680-1, mmu-mir-680-3, mmu-mir-681, mmu-mir-686, mmu-mir-687, mmu-mir-688, mmu-mir-6896, mmu-mir-6897, mmu-mir-6898, mmu-mir-6899, mmu-mir-6900, mmu-mir-6901, mmu-mir-6902, mmu-mir-6903, mmu-mir-6904, mmu-mir-6905, mmu-mir-6907, mmu-mir-6908, mmu-mir-6909, mmu-mir-6910,
mmu-mir-6911, mmu-mir-6912, mmu-mir-6913, mmu-mir-6914, mmu-mir-6915, mmu-mir-6916, mmu-mir-6917, mmu-mir-6918, mmu-mir-6919, mmu-mir-692-1, mmu-mir-6920, mmu-mir-6921, mmu-mir-6922, mmu-mir-6923, mmu-mir-6924, mmu-mir-6926, mmu-mir-6927, mmu-mir-6928, mmu-mir-6929, mmu-mir-693, mmu-mir-6930, mmu-mir-6931, mmu-mir-6932, mmu-mir-6933, mmu-mir-6934,
mmu-mir-6935, mmu-mir-6936, mmu-mir-6937, mmu-mir-6938, mmu-mir-6939, mmu-mir-694, mmu-mir-6941, mmu-mir-6942, mmu-mir-6943, mmu-mir-6944, mmu-mir-6945, mmu-mir-6946, mmu-mir-6947, mmu-mir-6948, mmu-mir-6949, mmu-mir-695, mmu-mir-6950, mmu-mir-6951, mmu-mir-6952, mmu-mir-6953, mmu-mir-6954, mmu-mir-6955, mmu-mir-6956, mmu-mir-6957, mmu-mir-6958,
mmu-mir-6959, mmu-mir-6960, mmu-mir-6961, mmu-mir-6962, mmu-mir-6963, mmu-mir-6964, mmu-mir-6965, mmu-mir-6966, mmu-mir-6967-1, mmu-mir-6967-2, mmu-mir-6968, mmu-mir-697, mmu-mir-6970, mmu-mir-6971, mmu-mir-6972, mmu-mir-6973a, mmu-mir-6973b, mmu-mir-6974, mmu-mir-6975, mmu-mir-6976, mmu-mir-6977, mmu-mir-6978, mmu-mir-6979, mmu-mir-698, mmu-mir-6980,
mmu-mir-6981, mmu-mir-6982, mmu-mir-6983, mmu-mir-6984, mmu-mir-6985, mmu-mir-6986, mmu-mir-6987, mmu-mir-6988, mmu-mir-6989, mmu-mir-6990, mmu-mir-6991, mmu-mir-6992, mmu-mir-6993, mmu-mir-6994, mmu-mir-6995, mmu-mir-6996, mmu-mir-6997, mmu-mir-6998, mmu-mir-6999, mmu-mir-700, mmu-mir-7000, mmu-mir-7001, mmu-mir-7002, mmu-mir-7003, mmu-mir-7005,
mmu-mir-7007, mmu-mir-7008, mmu-mir-7009, mmu-mir-701, mmu-mir-7011, mmu-mir-7012, mmu-mir-7013, mmu-mir-7014, mmu-mir-7015, mmu-mir-7016, mmu-mir-7017, mmu-mir-7018, mmu-mir-7019, mmu-mir-702, mmu-mir-7020, mmu-mir-7021, mmu-mir-7022, mmu-mir-7023, mmu-mir-7024, mmu-mir-7025, mmu-mir-7026, mmu-mir-7027, mmu-mir-7028, mmu-mir-7029, mmu-mir-7030,
mmu-mir-7031, mmu-mir-7032, mmu-mir-7033, mmu-mir-7034, mmu-mir-7035, mmu-mir-7036a, mmu-mir-7036b, mmu-mir-7037, mmu-mir-7038, mmu-mir-7039, mmu-mir-704, mmu-mir-7040, mmu-mir-7041, mmu-mir-7042, mmu-mir-7043, mmu-mir-7044, mmu-mir-7045, mmu-mir-7046, mmu-mir-7047, mmu-mir-7048, mmu-mir-7049, mmu-mir-705, mmu-mir-7050, mmu-mir-7051, mmu-mir-7052,
mmu-mir-7053, mmu-mir-7054, mmu-mir-7055, mmu-mir-7056, mmu-mir-7057, mmu-mir-7058, mmu-mir-7059, mmu-mir-706, mmu-mir-7060, mmu-mir-7061, mmu-mir-7062, mmu-mir-7063, mmu-mir-7064, mmu-mir-7065, mmu-mir-7066, mmu-mir-7067, mmu-mir-7068, mmu-mir-7069, mmu-mir-707, mmu-mir-7072, mmu-mir-7073, mmu-mir-7074, mmu-mir-7075, mmu-mir-7077, mmu-mir-7078,
mmu-mir-7079, mmu-mir-708, mmu-mir-7080, mmu-mir-7081, mmu-mir-7082, mmu-mir-7083, mmu-mir-7084, mmu-mir-7085, mmu-mir-7086, mmu-mir-7087, mmu-mir-7088, mmu-mir-7089, mmu-mir-709, mmu-mir-7090, mmu-mir-7091, mmu-mir-7092, mmu-mir-7093, mmu-mir-7094-2, mmu-mir-711, mmu-mir-7115, mmu-mir-7116, mmu-mir-7117, mmu-mir-7118, mmu-mir-7119, mmu-mir-713,
mmu-mir-718, mmu-mir-719, mmu-mir-721, mmu-mir-7211, mmu-mir-7212, mmu-mir-7213, mmu-mir-7219, mmu-mir-7220, mmu-mir-7221, mmu-mir-7222, mmu-mir-7224, mmu-mir-7226, mmu-mir-7227, mmu-mir-7229, mmu-mir-7232, mmu-mir-7233, mmu-mir-7235, mmu-mir-7236, mmu-mir-7237, mmu-mir-7243, mmu-mir-744, mmu-mir-7578, mmu-mir-761, mmu-mir-762, mmu-mir-7646,
mmu-mir-7647, mmu-mir-7648, mmu-mir-7649, mmu-mir-7650, mmu-mir-7651, mmu-mir-7652, mmu-mir-7653, mmu-mir-7654, mmu-mir-7655, mmu-mir-7656, mmu-mir-7657, mmu-mir-7658, mmu-mir-7659, mmu-mir-7660, mmu-mir-7661, mmu-mir-7662, mmu-mir-7663, mmu-mir-7664, mmu-mir-7665, mmu-mir-7666, mmu-mir-7667, mmu-mir-7668, mmu-mir-7669, mmu-mir-7670, mmu-mir-7671,
mmu-mir-7672, mmu-mir-7674, mmu-mir-7675, mmu-mir-7676-1, mmu-mir-7676-2, mmu-mir-7677, mmu-mir-7678, mmu-mir-7679, mmu-mir-7681, mmu-mir-7682, mmu-mir-7683, mmu-mir-7685, mmu-mir-7686, mmu-mir-7687, mmu-mir-7688, mmu-mir-770, mmu-mir-7a-1, mmu-mir-7a-2, mmu-mir-804, mmu-mir-8090, mmu-mir-8092, mmu-mir-8093, mmu-mir-8094, mmu-mir-8095, mmu-mir-8096,
mmu-mir-8097, mmu-mir-8098, mmu-mir-8099-1, mmu-mir-8099-2, mmu-mir-8101, mmu-mir-8102, mmu-mir-8103, mmu-mir-8104, mmu-mir-8105, mmu-mir-8106, mmu-mir-8107, mmu-mir-8108, mmu-mir-8109, mmu-mir-8111, mmu-mir-8112, mmu-mir-8113, mmu-mir-8114, mmu-mir-8115, mmu-mir-8116, mmu-mir-8117, mmu-mir-8118, mmu-mir-8119, mmu-mir-8120, mmu-mir-872, mmu-mir-874,
mmu-mir-875, mmu-mir-877, mmu-mir-9-1, mmu-mir-9-2, mmu-mir-9-3, mmu-mir-92a-2, mmu-mir-93, mmu-mir-935, mmu-mir-96, mmu-mir-9718, mmu-mir-98, mmu-mir-99a, mmu-mir-99b, mmu-mir-9b-1, mmu-mir-9b-2
